Organism: Homo sapiens
Source: Gene Ontology annotations
Aspect: biological process
Evidence codes: IDA direct assay; IEA electronic annotation; IMP mutant phenotype; ISS sequence or structural similarity

Genes annotated directly (5):
- ABCC8 (ATP binding cassette subfamily C member 8): involved in, IEA
- IL1B (interleukin 1 beta): acts upstream of, IDA (occurs in intestinal epithelial cell; part of positive regulation of membrane permeability) PMID:18390750
- MYLK3 (myosin light chain kinase 3): acts upstream of or within, IMP (occurs in intestinal epithelial cell; part of positive regulation of membrane permeability) PMID:18390750
- TGFB3 (transforming growth factor beta 3): involved in, IDA (occurs in epicardium) PMID:18718461
- TGFBR1 (transforming growth factor beta receptor 1): involved in, ISS (occurs in epicardium); IEA

GO term: positive regulation of tight junction disassembly
Any process that activates or increases the frequency, rate or extent of tight junction disassembly.
Identifier: GO:1905075
Synonyms: positive regulation of occluding cell junction disassembly; positive regulation of occluding junction disassembly; up regulation of occluding cell junction disassembly; up regulation of tight junction disassembly; up-regulation of occluding cell junction disassembly; up-regulation of tight junction disassembly
Parent terms: is a positive regulation of cellular component organization; is a regulation of tight junction disassembly
Regulates: positively regulates tight junction disassembly
